microRNA set: cellular response to heat (GO:0034605)
Species: Rattus norvegicus
Database: miEAA, GO Annotations indirect mature

microRNAs (15):
rno-miR-30c-5p, rno-miR-30b-5p, rno-miR-29b-1-5p, rno-miR-30a-5p, rno-let-7e-5p, rno-miR-181a-5p, rno-miR-494-3p, rno-miR-146a-5p, rno-miR-1-3p, rno-miR-17-5p, rno-let-7a-5p, rno-miR-29a-3p, rno-miR-9a-5p, rno-miR-34a-5p, rno-let-7d-5p
